Palmar pruritus
Homo sapiens, Human Phenotype Ontology gene annotations

Pruritus is an itch or a sensation that makes a person want to scratch. This term refers to an abnormally increased sensation of itching over the palm(s) of the hand.

Identifier: HP:0031248
Synonyms: Itchy palm
Parent terms: is a Pruritis on hand

Genes with this phenotype in their diseases (5):
- CFTR (CF transmembrane conductance regulator): Aquagenic palmoplantar keratoderma (ORPHA:498359, frequent)
- ATP8B1 (ATPase phospholipid transporting 8B1): Intrahepatic cholestasis of pregnancy (ORPHA:69665, occasional)
- ABCB11 (ATP binding cassette subfamily B member 11): Intrahepatic cholestasis of pregnancy (ORPHA:69665, occasional)
- NR1H4 (nuclear receptor subfamily 1 group H member 4): Intrahepatic cholestasis of pregnancy (ORPHA:69665, occasional)
- ABCB4 (ATP binding cassette subfamily B member 4): Intrahepatic cholestasis of pregnancy (ORPHA:69665, occasional)
